Gene set: PMC10243915-uxad037 Suppl Supplementary Table S1B-Table s3b.pdf-97-SETDB2 SETDB2
Species: Homo sapiens
Database: Enrichr library Rummagene transcription factors
Study: PMC10243915
Set type: gene sets mined from supplementary tables of open-access papers
Resource: https://rummagene.com/

Genes (41):
ABCF2 ABCF2-H2BK1 ACACA BAG6 BCL6B CCDC43 CCSAP CLEC12B DCAF15 DDX1 DUSP12 FGFR1 FNDC4 GIPR GPAT4 HDHD2 HELZ2 HHEX IKBKG IL11RA MAFK MAPK15 MTRES1 NBAS NCK2
NDUFC1 NOB1 PCDH18 PTGES2 RAB11FIP3 RNF207 S100B SLC41A1 SNRNP70 STX8 TGFBRAP1 TUT1 UBA2 USPL1 VTI1A WDHD1
